Organism: Rattus norvegicus
Source: Alliance of Genome Resources disease annotations
Evidence codes: IEA electronic annotation

Associated genes (1):
- Psmb10 (proteasome 20S subunit beta 10): implicated via orthology, IEA based on PSMB10 (Hsa)

Disease: proteosome-associated autoinflammatory syndrome 5
A proteasome-associated autoinflammatory syndrome that is characterized by recurrent, polymorphic disseminated cutaneous rash with annular lesions, non-specific lymphocytic infiltration, fever, failure to thrive, persistent hepatosplenomegaly, emaciated face, long slender fingers, levated acute-phase reactants and microcytic anemia and that has material basis in homozygous mutation in the PSMB10 gene on chromosome 16q22.
Identifier: DOID:0060919
Synonyms: PRAAS5; PROTEASOME-ASSOCIATED AUTOINFLAMMATORY SYNDROME 5
Parent terms: is a autosomal recessive disease; is a proteasome-associated autoinflammatory syndrome
